Organism: Homo sapiens
Source: Rat Genome Database disease ontology annotations
Evidence codes: IAGP association of genotype and phenotype

Genes annotated directly (1):
- MPL (MPL proto-oncogene, thrombopoietin receptor): IAGP from ClinVar; IAGP from OMIM; IAGP from ClinVar PMID:10971406; 4 more

Disease: congenital amegakaryocytic thrombocytopenia 1
A congenital amegakaryocytic thrombocytopenia that is characterized by onset of thrombocytopenia and megakaryocytopenia in infancy or early childhood that has material basis in autosomal homozygous or compound heterozygous mutation in the myeloproliferative leukemia virus oncogene on chromosome 1p34.
Identifier: DOID:0061005
Synonyms: CAMT1
Parent terms: is a congenital amegakaryocytic thrombocytopenia
